# TG(20:3n6/20:4(5Z,8Z,11Z,14Z)/o-18:0)

Organism: Homo sapiens
Source: Harmonizome dataset HMDB Metabolites of Enzymes
Set type: metabolite
Association: protein-metabolite associations by manual literature curation
Measurement: association by literature curation

Genes (34):
APOA1 APOA4 APOA5 APOB APOC3 APOE CD36 CEL CES1 CETP CPT1A CPT1B CPT2 DGAT1 DGAT2 LIPA LIPC LIPE LIPF LIPG LPL MGLL MOGAT1 MOGAT2 MOGAT3
MTTP P4HB PLB1 PNLIP PNLIPRP1 PNLIPRP2 PNPLA3 PNPLA4 SLC27A1

Link: http://www.hmdb.ca/metabolites/HMDB53892
